Disease: osteogenesis imperfecta type 9
Species: Drosophila melanogaster
Database: Alliance of Genome Resources disease annotations
Description: An osteogenesis imperfecta that has material basis in mutation in the PPIB gene on chromosome 15q22.
Identifier: DOID:0110349
Synonyms: OI9; OI, Type IX; Osteogenesis Imperfecta, Sillence Type II-III, Without Abnormality of Type I Collagen; osteogenesis imperfecta type IX; PPIB-RELATED CONDITION
Parent terms: is a autosomal recessive disease; is a osteogenesis imperfecta
Evidence codes: IEA electronic annotation

Associated genes (1):
- CG2852 (uncharacterized protein): implicated via orthology, IEA based on PPIB (Hsa), Ppib (Mmu)
